Stemphylium botryosum: curated Gene Ontology annotations
Source: UniProt-GOA
Evidence codes: EXP inferred from experiment

extracellular region (cellular component, GO:0005576)
- alta1 (Allergen Ste b 1): located in, EXP PMID:21504377
